Organism: Rattus norvegicus (genes given as human orthologs)
Source: Harmonizome dataset MoTrPAC Rat Endurance Exercise Training
Set type: tissue sample
Association: gene-tissue sample association by differential expression of gene across tissue samples
Measurement: gene expression by RNA-seq

High expression (88):
- C3 (complement C3)
- IRS2 (insulin receptor substrate 2)
- RAPGEF4 (Rap guanine nucleotide exchange factor 4)
- DUSP4 (dual specificity phosphatase 4)
- PARM1 (prostate androgen-regulated mucin-like protein 1)
- COX4I1 (cytochrome c oxidase subunit 4I1)
- PDP1 (pyruvate dehydrogenase phosphatase catalytic subunit 1)
- GABRA6 (gamma-aminobutyric acid type A receptor subunit alpha6)
- SPTBN2 (spectrin beta, non-erythrocytic 2)
- RPL3 (ribosomal protein L3)
- PRSS12 (serine protease 12)
- SHC3 (SHC adaptor protein 3)
- PALM2AKAP2 (PALM2 and AKAP2 fusion)
- EGR3 (early growth response 3)
- TENM2 (teneurin transmembrane protein 2)
- RPS27 (ribosomal protein S27)
- NSMF (NMDA receptor synaptonuclear signaling and neuronal migration factor)
- RPS2 (ribosomal protein S2)
- RPL26 (ribosomal protein L26)
- LXN (latexin)
- WIPI1 (WD repeat domain, phosphoinositide interacting 1)
- RPL35 (ribosomal protein L35)
- OPALIN (oligodendrocytic myelin paranodal and inner loop protein)
- FZD10 (frizzled class receptor 10)
- IGSF21 (immunoglobin superfamily member 21)
- BCL6 (BCL6 transcription repressor)
- ST18 (ST18 C2H2C-type zinc finger transcription factor)
- PADI2 (peptidyl arginine deiminase 2)
- STARD9 (StAR related lipid transfer domain containing 9)
- PRAG1 (PEAK1 related, kinase-activating pseudokinase 1)
- RPL37A (ribosomal protein L37a)
- EFS (embryonal Fyn-associated substrate)
- GPR34 (G protein-coupled receptor 34)
- PSD3 (pleckstrin and Sec7 domain containing 3)
- BCOR (BCL6 corepressor)
- CBLN3 (cerebellin 3 precursor)
- RPS9 (ribosomal protein S9)
- EGR4 (early growth response 4)
- PKP4 (plakophilin 4)
- CTSS (cathepsin S)
- ARFGEF3 (ARFGEF family member 3)
- FOSB (FosB proto-oncogene, AP-1 transcription factor subunit)
- MIDN (midnolin)
- SLC13A3 (solute carrier family 13 member 3)
- ARL5B (ARF like GTPase 5B)
- RBFOX1 (RNA binding fox-1 homolog 1)
- FCRL2 (Fc receptor like 2)
- RIMS1 (regulating synaptic membrane exocytosis 1)
- FTH1 (ferritin heavy chain 1)
- RPL21 (ribosomal protein L21)
- PDK4 (pyruvate dehydrogenase kinase 4)
- MRPL41 (mitochondrial ribosomal protein L41)
- RPL31 (ribosomal protein L31)
- COCH (cochlin)
- LMO7 (LIM domain 7)
- RPS8 (ribosomal protein S8)
- SEMA3A (semaphorin 3A)
- C1R (complement C1r)
- RXRG (retinoid X receptor gamma)
- RGS2 (regulator of G protein signaling 2)
- IFIT3 (interferon induced protein with tetratricopeptide repeats 3)
- POM121 (POM121 transmembrane nucleoporin)
- KLHL22 (kelch like family member 22)
- CDK17 (cyclin dependent kinase 17)
- RLBP1 (retinaldehyde binding protein 1)
- BMP1 (bone morphogenetic protein 1)
- ARHGAP20 (Rho GTPase activating protein 20)
- SLC24A4 (solute carrier family 24 member 4)
- TPT1 (tumor protein, translationally-controlled 1)
- BTBD8 (BTB domain containing 8)
- NOL8 (nucleolar protein 8)
- RPL13A (ribosomal protein L13a)
- RPS23 (ribosomal protein S23)
- PHLDB1 (pleckstrin homology like domain family B member 1)
- RPS5 (ribosomal protein S5)
- RAB26 (RAB26, member RAS oncogene family)
- PRR35 (proline rich 35)
- PODXL2 (podocalyxin like 2)
- CNR1 (cannabinoid receptor 1)
- EEF2 (eukaryotic translation elongation factor 2)
- RPLP0 (ribosomal protein lateral stalk subunit P0)
- SMAD3 (SMAD family member 3)
- TRDN (triadin)
- ARHGAP23 (Rho GTPase activating protein 23)
- LCP1 (lymphocyte cytosolic protein 1)
- YTHDF3 (YTH N6-methyladenosine RNA binding protein F3)
- CXCL12 (C-X-C motif chemokine ligand 12)
- LDLR (low density lipoprotein receptor)

Gene set: t53-cortex_consensus
